# PMC9528698-NIHMS1835045-supplement-Supp Table 45 1.Xlsx-Control TTN-Gene TTN

Organism: Homo sapiens
Source: Enrichr library Rummagene kinases
Set type: gene sets mined from supplementary tables of open-access papers
Resource: https://rummagene.com/

Genes (36):
ANKRD13D, BCL3, CD44, CHST15, CLEC7A, CR1, CR1L, CTSB, CTSL, CTSV, EIF4G3, EXT1, FAM20A, FCGBP, GALNT14, HIF1A, HIVEP3, HS3ST2, KIFC3, LGMN, LRP1, MARCO, NAMPT, PRKCA, PTPRE,
S100A9, SASH1, TBC1D2, TGFBI, THBS1, TMC8, TMEM106A, TNC, TPRG1, VCAN, ZEB2

Study: PMC9528698
